NOC4 (Saccharomyces cerevisiae): relations recorded in curated interaction databases

NOC4 interacts with BMS1 (IntAct/BioGRID) [PMID 10684247, 12150911, 16429126, 21724601, 22431976, 28244370 and 1 more]; BMT2 (BioGRID) [PMID 29361028]; CCT6 (IntAct) [PMID 19536198]; CDC7 (BioGRID) [PMID 22431976]; CTR9 (IntAct) [PMID 10684247]; DIS3 (BioGRID) [PMID 29361028]; EMG1 (IntAct/BioGRID) [PMID 12150911, 16429126, 22431976, 28244370, 29361028]; ESF1 (IntAct/BioGRID) [PMID 16429126, 29361028]; FAF1 (IntAct/BioGRID) [PMID 16762320, 29361028]; FCF1 (BioGRID) [PMID 29361028]; FPR3 (BioGRID) [PMID 29361028]; GAR1 (BioGRID) [PMID 29361028]; GBP2 (IntAct) [PMID 16429126]; GLE1 (IntAct) [PMID 10684247]; HAS1 (IntAct/BioGRID) [PMID 10684247, 29361028]; IMP3 (IntAct/BioGRID) [PMID 16429126, 29361028]; IMP4 (IntAct/BioGRID) [PMID 16429126, 22431976, 29361028]; KRI1 (IntAct/BioGRID) [PMID 16429126, 29361028]; KRR1 (IntAct/BioGRID) [PMID 10684247, 11805826, 12150911, 16429126, 22431976, 28244370 and 1 more]; LRP1 (BioGRID) [PMID 29361028]; LSG1 (BioGRID) [PMID 29361028]; LTV1 (IntAct) [PMID 16429126]; MAK16 (BioGRID) [PMID 29361028]; MDN1 (BioGRID) [PMID 29361028]; MRT4 (BioGRID) [PMID 29361028].
NOC4 interacts with NDC1 (IntAct) [PMID 10684247]; NHP2 (BioGRID) [PMID 29361028]; NIP7 (BioGRID) [PMID 29361028]; NOB1 (IntAct/BioGRID) [PMID 16429126, 29361028]; NOP10 (BioGRID) [PMID 29361028]; NOP14 (IntAct/BioGRID) [PMID 10684247, 12150911, 12446671, 16429126, 16554755, 20019888 and 4 more]; NOP16 (IntAct/BioGRID) [PMID 10684247, 29361028]; NOP2 (BioGRID) [PMID 29361028]; NOP53 (BioGRID) [PMID 29361028]; NOP56 (IntAct/BioGRID) [PMID 16429126, 29361028]; NOP58 (IntAct/BioGRID) [PMID 16429126, 21558325, 29361028]; NOP9 (BioGRID) [PMID 29361028]; NSA2 (IntAct/BioGRID) [PMID 10684247, 29361028]; NUP133 (IntAct) [PMID 10684247]; NUP188 (IntAct) [PMID 10684247]; NUP85 (IntAct) [PMID 10684247]; OLA1 (IntAct) [PMID 10684247]; PEX5 (BioGRID) [PMID 29361028]; PNO1 (IntAct/BioGRID) [PMID 10684247, 16429126, 22431976, 25144938, 27929371, 29361028]; POP1 (BioGRID) [PMID 29361028]; POP4 (BioGRID) [PMID 29361028]; POP5 (BioGRID) [PMID 29361028]; POP7 (BioGRID) [PMID 29361028]; PWP1 (BioGRID) [PMID 29361028]; PWP2 (IntAct/BioGRID) [PMID 11805826, 12150911, 16429126, 16554755, 28244370, 29361028].
NOC4 interacts with RCL1 (IntAct/BioGRID) [PMID 16429126, 22431976, 29361028]; RIF1 (IntAct/BioGRID) [PMID 16554755]; RPF1 (BioGRID) [PMID 29361028]; RPF2 (IntAct/BioGRID) [PMID 23788678, 29361028]; RPL10 (BioGRID) [PMID 29361028]; RPL13A (BioGRID) [PMID 29361028]; RPL18A (BioGRID) [PMID 29361028]; RPL23A (BioGRID) [PMID 29361028]; RPL27A (IntAct/BioGRID) [PMID 16429126, 29361028]; RPL28 (BioGRID) [PMID 29361028]; RPL29 (BioGRID) [PMID 29361028]; RPL3 (BioGRID) [PMID 29361028]; RPL30 (IntAct/BioGRID) [PMID 16429126, 29361028]; RPL32 (BioGRID) [PMID 29361028]; RPL35A (BioGRID) [PMID 29361028]; RPL36A (IntAct/BioGRID) [PMID 16429126, 29361028]; RPL37A (BioGRID) [PMID 29361028]; RPL38 (BioGRID) [PMID 29361028]; RPL39 (BioGRID) [PMID 29361028]; RPL5 (BioGRID) [PMID 29361028]; RPL7A (BioGRID) [PMID 29361028]; RPS12 (BioGRID) [PMID 29361028]; RPS13 (IntAct/BioGRID) [PMID 12150911, 16429126, 28244370, 29361028]; RPS15 (BioGRID) [PMID 29361028]; RPS17A (IntAct/BioGRID) [PMID 12150911, 16429126, 28244370, 29361028].
NOC4 interacts with RPS17B (IntAct/BioGRID) [PMID 12150911, 16429126, 28244370]; RPS2 (BioGRID) [PMID 29361028]; RPS20 (IntAct/BioGRID) [PMID 16429126, 29361028]; RPS27A (BioGRID) [PMID 29361028]; RPS3 (IntAct/BioGRID) [PMID 16429126, 29361028]; RPS5 (IntAct/BioGRID) [PMID 16429126, 22956913, 27929371, 29361028]; RRP1 (BioGRID) [PMID 29361028]; RRP12 (IntAct/BioGRID) [PMID 12150911, 16429126, 28244370, 29361028]; RRP15 (BioGRID) [PMID 29361028]; RRP36 (BioGRID) [PMID 29361028]; RRP8 (BioGRID) [PMID 29361028]; RRP9 (IntAct/BioGRID) [PMID 12150911, 16429126, 29361028]; RRS1 (BioGRID) [PMID 29361028]; SNU13 (IntAct/BioGRID) [PMID 10684247, 22431976, 29361028]; SSA1 (IntAct) [PMID 19536198]; SSA2 (IntAct/BioGRID) [PMID 19536198]; TIF1 (IntAct) [PMID 16429126]; TSR1 (IntAct) [PMID 16429126]; URB1 (BioGRID) [PMID 29361028]; URB2 (BioGRID) [PMID 29361028]; UTP11 (BioGRID) [PMID 22431976, 29361028]; UTP15 (IntAct/BioGRID) [PMID 12150911, 16429126, 22431976, 28244370, 29361028]; UTP18 (IntAct/BioGRID) [PMID 16429126, 22431976, 29361028]; UTP20 (IntAct/BioGRID) [PMID 12150911, 16429126, 22431976, 28244370, 29361028]; UTP23 (BioGRID) [PMID 29361028].
NOC4 interacts with UTP4 (IntAct/BioGRID) [PMID 12150911, 16429126, 16554755, 22431976, 28244370, 29361028]; UTP6 (IntAct/BioGRID) [PMID 12150911, 16429126, 22431976, 28244370, 29054886, 29361028]; XRN1 (BioGRID) [PMID 29361028].
NOC4 is in a complex with NOP14 (IntAct) [PMID 14681455].